nucleotide metabolic process
Candida albicans SC5314, Gene Ontology annotations

The chemical reactions and pathways involving a nucleotide, a nucleoside that is esterified with (ortho)phosphate or an oligophosphate at any hydroxyl group on the glycose moiety; may be mono-, di- or triphosphate; this definition includes cyclic nucleotides (nucleoside cyclic phosphates).

Identifier: GO:0009117
Synonyms: nucleotide metabolism
Parent terms: is a nucleoside phosphate metabolic process
Child terms with annotated genes: purine nucleotide metabolic process (91); pyrimidine nucleotide metabolic process (14); nucleotide biosynthetic process (70); nucleotide catabolic process (25); cyclic nucleotide metabolic process (3); ribonucleotide metabolic process (66); 2'-deoxyribonucleotide metabolic process (6); diadenosine polyphosphate metabolic process (2); nicotinamide nucleotide metabolic process (45); flavin adenine dinucleotide metabolic process (1)
Aspect: biological process
Evidence codes: IBA biological aspect of ancestor; IEA electronic annotation

Genes annotated directly (2):
- ISN1 (IMP 5'-nucleotidase): acts upstream of or within, IEA
- HNT1 (adenosine 5'-monophosphoramidase): involved in, IBA

Further genes annotated to more specific terms (113):
IMH3 YNK1 ADE6 GPM2 PNC1 ADE17 ATP2 CAALFM_C306110CA ATP8 CAALFM_C700060CA CAALFM_C500260WA IDP2 PGI1 BNA4 QCR10 CAALFM_C204340CA CAALFM_C107840WA ATP20 FMP28 CAALFM_C500800CA DUT1 ATP9 URA6 FHL1 CAALFM_C700150WA
ATP14 FAD1 ATP1 ADE4 HXK2 ADE13 PFK2 CAALFM_C603130WA HXK1 ATP3 TDH3 ADE5,7 PNP1 TFP1 URA4 PRS5 CAALFM_C203210WA ENO1 HNT2 URA3 GLK1 CAALFM_C203360WA CDC21 URA1 PDE1
ADE2 APA2 APT1 AGC1 CAALFM_C114310WA CAALFM_C113270WA BNA31 ATP18 TKL1 CAALFM_C502220CA SOL3 CAALFM_C602410WA NPT1 CAALFM_C406230CA CAALFM_CR03740CA HPT1 GLK4 CAALFM_CR05440WA CAALFM_C210630WA VMA2 ATP4 ADK1 ADE8 TPI1 CAALFM_C504360CA
STF2 CAALFM_C401820CA ADE12 POS5 ATP7 RNR1 GND1 GUA1 CAALFM_C209970CA GUK1 PRS1 CDC19 CAALFM_C201530CA GUT2 ATP17 GPM1 ADE1 URA7 PGK1 CAALFM_CR05480WA CAALFM_C111790WA ATP6 CYR1 CAALFM_C602560WA CAALFM_C108490WA
ATP16 RNR21 RKI1 CAALFM_CR00350WA FBA1 TAL1 IDP1 URA5 ATP19 ZWF1 CAALFM_CR06690CA PFK1 ATP5
